# REST (part 3 of 4)

Organism: Homo sapiens
Source: Harmonizome dataset ENCODE Transcription Factor Targets
Set type: transcription factor
Association: target gene-transcription factor associations by binding of transcription factor near transcription start site of gene
Measurement: transcription factor DNA-binding by ChIP-seq

RE1-silencing transcription factor. This gene encodes a transcriptional repressor that represses neuronal genes in non-neuronal tissues. It is a member of the Kruppel-type zinc finger transcription factor family. It represses transcription by binding a DNA sequence element called the neuron-restrictive silencer element. The protein is also found in undifferentiated neuronal progenitor cells and it is thought that this repressor may act as a master negative regular of neurogenesis. Alternatively spliced transcript variants have been described [provided by RefSeq, Jul 2010] (NCBI Entrez Gene Database, 5978)

Genes, continued:
PPP5C, LOC100288846, COPS2, NSMCE2, CCDC93, MIR3663, HIPK2, MIR3684, PIP5K1C, GFPT1, DYSF, PUM2, RCSD1, NOP2, ARB2A, CRADD, PRR11, ECE1, CD86, DPY19L2P2, ETNK1, PRRT1, CHTF18, CORO1B, MIR4520-2,
LOC440600, CHURC1, EARS2, COQ6, MIR3656, PDP1, POLR3H, MESD, MIR3616, HLA-E, IPO13, MRPL48, LSP1, CCDC85B, RAD18, NUDT4B, CMC1, GDF6, RASAL3, MAGOHB, CCT4, DAPK1, CCNL2, MELTF, LOC646762,
RECQL4, NUDT19, DNM1P46, CSRNP2, OSBPL6, LOC728175, CNPY3, LUC7L3, NICOL1, IQSEC3, MIR611, NEK8, MAGI3, EIF4EBP3, MPHOSPH8, MYOF, MIR4429, EFNA3, BAZ1B, MTHFSD, LRRN1, RIOX1, LOC91450, KBTBD7, IL2RB,
RECQL, GSTT2, NCBP2, HEATR1, ALDOA, CSMD1, CORO7-PAM16, LOC100131564, GLIS3, EVA1B, INTS12, CHRAC1, CFAP418, DCPS, HIGD2A, CILP, MND1, HMGCLL1, MAN2C1, HMGN2, ONECUT1, RAI1, AHCTF1, ELAC1, FAM138C,
WHRN, MIR548H2, FHOD3, HIF1AN, GLB1L, POLR3E, LPAR1, JTB, MT1X, H2BC18, LGALS12, GALNT16, DYNC2LI1, PAPOLG, B3GAT2, CKB, PCDHGA9, NSDHL, KLC1, MIR3154, LONRF3, GGA2, GDF15, ACACA, NABP2,
PRKAG3, NDUFB1, RBMS1, ATP7A, LOC100129046, IDH3G, GJA1, PDSS1, KCNT2, DNAH9, CSTF2, LRRN3, C19orf73, LRIG2, CAMSAP3, PDGFB, IPO4, KDM3A, BORA, H4C5, PLEKHA2, C1orf94, MIR4513, DCAF8, IMPACT,
CHRNB4, PLLP, CDKAL1, DSEL, CT55, EVC, GEN1, CBY1, DEPDC7, LHX3, COPS6, DOCK5, CEP350, ABHD4, MTF2, LOC100272217, NEDD8, DISC2, GAD2, FAM13A, MANEA, DDX12P, LOC100505666, BLNK, CCDC174,
ARHGEF11, DOT1L, CCT6B, ARHGEF1, JCAD, RCOR1, CCDC32, PAAF1, CCDC43, LNX2, CYB5D1, RFK, PLEKHA8, CST6, PDGFRA, G6PC3, TLCD3A, OSBPL2, B3GALNT2, MIR10A, MAPK1IP1L, BCAS4, CCDC50, CBY3, EPB41,
CREB3L2, MYH16, CD69, MTNR1A, MOB1B, PRRC2B, NXT1, RBM15, HACD3, IRF2BP2, DHH, BRD4, MYNN, ALMS1, FXYD5, RFTN1, MIR4522, PRDM10-DT, GOLPH3L, POM121L1P, LINC02897, FNDC9, MIR4526, KLF11, MAP4K2,
LOC100506585, GRID1, BCL11B, DCXR, CCL2, OGFOD3, IAH1, BAZ1A, EIF4ENIF1, LIMS1, CDC6, ACKR1, MMRN2, BLCAP, MOSMO, ARHGEF9, H4C8, PROS1, DUX4L2, FADS2, CUL5, DLX2, FOXA2, PRORSD1P, RBBP8NL,
DENND1A, JAKMIP2, EPHA3, OGDHL, POPDC1, ARHGAP6, MVB12B, DKK2, MIR4707, CA5BP1, NDUFS7, CCNT1, CHAC2, PSMA4, PRR20E, ATP11B, BCAR3, LOC100289230, PYGO2, CFAP52, PPP1R37, HNRNPUL1, RIPOR1, MIF, KCNB2,
ADD1, GTF2H2, CCDC106, NUP43, BLMH, CPQ, CHST12, MTCH2, PRCC, CHPF2, EIF5, NCBP3, CKMT2, LOC440700, LRIT2, KIAA0825, RASGEF1B, FNDC3A, ADD2, GPRASP2, KLHL24, CLEC7A, MIR380, MRPS18A, KLF6,
MRRF, KCNC1, BHLHE40, RBM25, MOK, LOC143666, INSM1, FBXO41, MED17, NR3C2, NDUFA2, CMTM3, PRSS27, CAPZB, NKTR, NT5DC3, BRD8, AURKAP1, SHTN1, LGALSL, HMGB3, DIP2C, MACROD1, MCPH1, DMRTB1,
MGC16275, ABCA15P, LIMD2, FCHSD2, H1-5, DCUN1D5, ECD, KLHL22, RAD1, FAM174B, RASSF2, FUT8, C12orf60, LINC01547, ENTPD6, AKAP11, PPIP5K1, QTGAL, ARF4, EMC7, CD28, MIR3960, ETV6, ECM1, GGA1,
MIR339, IPO11, MALL, KGD4, LRIG3, KCNK2, PEX26, MIR4469, BLVRB, CSF3, DANCR, DYNC1I2, ANAPC1, GREB1L, LMBR1L, NELFA, ADORA2B, KBTBD8, PSMA6, IARS2, MYT1L, PEX11G, CALCOCO2, GPBP1L1, ACBD4,
HS3ST3A1, ABHD17B, LRRC57, PHF8, DMGDH, DLG3, LOC284632, PSMA3-AS1, DPYD, BRCA1, NECTIN3-AS1, CPE, FLT3LG, GLTPD2, FRAT1, RNF32-DT, CUX2, H2AC6, ANKRD50, HNF1B, LRRTM2, ARAP1, LINC00239, C1RL, KHDC1L,
ENC1, MIR21, GPR153, COMMD2, GTF2F2, CASP6, ECI1, MIR9-1, LRWD1, GPAM, BCL7B, CTBP1-DT, AKAP8, FOSL1, MORF4L2, LIN28B, LCAT, MTRNR2L10, FCAR, CEP164, NINJ1, EDEM1, ANTXR2, LIN37, MIR425,
NUBP2, EGLN3, BAGE5, CYP2B6, NARS1, NACA, PAK2, NPC1L1, MBNL3, FERD3L, ATXN1, NUDT5, NDUFC1, UTP25, C15orf40, RBFOX2, ATXN7L3B, DUSP5P1, LUZP6, MCIDAS, NDUFC2-KCTD14, PDIA3, DDX27, AUH, MIR3180-1,
DMRTA1, REEP6, NYAP1, GABRA1, LPCAT1, GPR27, ACTR5, ALDH3B1, FZD4, POU6F2, C11orf21, FARP2, BAALC-AS2, IRF4, NCOA4, CTF1, CD300LB, DOK7, CENPI, BST2, ABI2, ADGRG3, GLT8D1, EXPH5, ARCN1,
PIMREG, PCDHA2, MINAR1, PIGO, ASPHD1, GFPT2, NDUFB10, MLYCD, PPRC1, MIR614, INTS13, GARS1, PCSK4, METTL14, CAT, RCC2, GRIA3, MCUB, KLHL17, MAPK8IP3, GSTM3, FKBP2, IDI1, CHD2, CPNE1,
DIRAS1, LIN7A, MYBBP1A, COMTD1, NUCB1, FPGT-TNNI3K, ECHDC2, PPIF, NSUN3, EPAS1, ANKAR, MIR451B, CD109, MGAT5B, COMMD6, ECHS1, PI4KAP2, FSTL4, MAN1A1, AXIN2, INPP5F, LPP, NAP1L1, RAB28, C20orf203,
MAST3, CYP51A1, DNAAF11, BAX, MINK1, DUSP11, POTEG, HGSNAT, MUM1, RBM19, RETREG1, ARMCX3, CCDC28A, CYGB, CDK5RAP1, PCSK7, MGARP, CHMP3, H3C10, KREMEN2, DUSP6, AMD1, FAM138D, AK4, FST,
FAM47E, IFT43, PRKCA, NRIP2, FANCL, JAG1, GCLC, EDRF1, GNPAT, ACSM3, CAV1, INPP5D, COX7A2L, AMER3, KAT8, MIR2682, PTRH2, ADRA1B, NMRAL2P, PPIEL, MIR3180-2, ITIH2, MRPL19, ABLIM3, P4HB,
RUMY2, LOC389247, NAAA, ATP6V1C1, PELP1, ADAP1, LDHB, CHD8, PAFAH1B2, FABP3, PIH1D1, BABAM2, CAP2, MRFAP1L1, POMP, PRPF39, ARHGEF26, NPTN, LAIR1, RUSF1, APOC4, GDF3, GTPBP2, KCNJ9, NPAT,
GSPT2, AIMP2, NELL1, OPRD1, MIR4803, LMNTD2, CYB561A3, NEDD1, GALNT13, CNST, GPR35, LINGO1, MFSD2A, UTP4, GPR78, EPB41L2, ARNT, GDE1, PECR, LPIN3, GSAP, ZNG1F, PIF1, DDX17, MDGA1,
GTPBP3, AKIRIN1, NUDT13, PCNP, ERLIN1, PALS1, IFNGR1, NBPF3, GORASP1, PLD1, LAPTM4B, CACNA1A, CROCC, DIAPH2, GPRC5D, GLIPR1L1, CFAP210, MYL6, MON1B, GIGYF1, FBXO15, NLRP1, LOC100505782, DOK6, CHAC1,
DCHS2, MSH5, ABCB9, CTPS1, PMVK, H1-3, CXXC1, HRC, MTNAP1, FADS3, DHRS2, NDUFB2, FAM27C, PDZD7, EMILIN2, BBOX1, G0S2, CCT5, PHLDA1, CDC25A, CITED2, RANBP17, CDK2AP1, LOC100132215, CKMT1A,
KLC2, NCK1, MRPL49, PSMG2, B3GALT4, HAX1, MIR648, MRPS23, NPPC, CLDND1, CFAP61, MRPL58, MIR451A, GPR160, EIF4G3, AKR1A1, CRBN, CNNM3, MIR150, PEG3, DDX51, CIC, RAB23, KTI12, PRPS2,
HTR4, LAP3, CHRNA1, MIR762, PSRC1, G2E3, ANKRD17, MAFB, PPP4R1, FKBP1A-SDCBP2, PANK4, SANBR, ARID5B, ATP8B2, RAD9A, LOC100128076, MARCHF6, PSKH1, C6orf52, GANAB, HAL, PSME1, DBR1, COL6A4P1, MTIF3,
NEU1, PTGFR, DNAJC28, HDAC3, FLJ13224, RABEPK, DLG5, ABHD3, CDC42SE1, AACS, NIPAL1, ZNG1C, PDPK1, ARHGDIA, CSNK1G2, C10orf95, PER1, ONECUT2, GALNT9, ARPC1B, RAB13, RUMY4, CDCA2, CSKMT, AK7,
FBXO17, PRH1-PRR4, PCDHGC4, GPR26, GDF1, EFNB2, H4C16, IRAK3, PHACTR1, MPHOSPH6, ADIRF, RBM8A, ALG2, PSIP1, NAGK, ATOSA, MIR512-2, PCDH18, DIABLO, GPHRB, COX6B2, ARL4A, H2AJ, DPY30, BIRC5,
DRAM1, N4BP2, B3GNT5, ARL2, DDX19B, MIR182, CDK6, LSM14B, PGRMC1, CRISPLD2, ADAMTS9-AS2, DEPDC5, CYP4F29P, KDM2B, FBLN1, LRRC26, MAP1LC3B, DHRS7B, H4C9, EFHB, IFT27, NDEL1, MIER3, PTCD1, PDZD8,
ACTR3C, PIN1, HOXB5, NUP188, CHPT1, EPRS1, MYO6, KLHL32, LDLR, NUB1, ADAMTS5, EIF3D, ENDOG, NUDT8, FERMT1, MAP7D1, FARSA, DNM2, DESI2, GAGE12E, PIR, PRADC1, ABCC6, NAXE, BEX1,
LEMD3, DCTN5, PHOX2B, GPR176, LINC00862, CSRP1, MIR3155A, PRDM5, ING4, HBS1L, PIGZ, MIR92B, EXOSC4, CD248, GMCL1, PMS2P2, ADNP2, ESYT3, MAML3, GPR39, CCS, CCDC97, CAMTA1, MIS12, PPP3CC,
ABCG1, OR1E2, MISO1, PLOD1, MLLT1, PHF5A, ZBED11, P2RX5-TAX1BP3, FBXO2, MIR3610, PGAM1, LIMD1, GPHRA, RBMX2, COX20, CBLN3, LINC00612, MAP4K5, MIR3176, PDZD9, PRKAR1A, PTGIR, CTBS, HCG18, PPP1R9B,
PIP4K2A, ANGPTL2, DOP1B, PRMT1, LOC100499484, PSMD3, LRRC40, PCDH9, PPM1B, EZR, POLE3, CCDC13, NCMAP, RANBP10, PLPP4, PRKCE, PTMA, LZTFL1, ERMARD, FBXO10, ETV1, BCL2L12, FAM171A2, KIF4A, GABRB2,
MIR17, GNG2, SNHG28, MCC, EMILIN1, FAM181B, MIR423, RANBP9, PRRT3, DTNB, MRPL13, C4BPB, FLJ37035, DPP4, PPP2R3C, MASP1, HEY2, CLDN20, FADS1, EBP, GRIP1, EHBP1, LRRTM1, NMRK1, IL10,
LOC648691, EIF4B, ASAH2B, CHSY3, RAB4B, GIN1, DDX11L10, NMBR, MSANTD1, MIR4705, CFAP77, MTCP1, DUX4, MCTS2, MINPP1, PCYOX1, NRAS, PRSS23, CYP4F12, PRKAR2A, EOLA1, ALX1, ARSA, ASCL1, BPGM,
LRSAM1, MINDY2, OPLAH, MAPT, PGM5, ARMC1, ANAPC2, HUNK, DNAJC13, PDCD4, CMTM4, CETN3, ARL1, LRFN4, MIR9-2, POLR2F, ADGRD1, CLEC10A, IFIT3, DROSHA, FAM107A, DEPP1, LOC100507651, GLS, NECAP2,
KLHL15, MIR4748, PHF7, EGFR, DENND6A, HEG1, CD320, ITPR2, LETM2, ARMC6, RELL2, GTF2H2B, LZIC, RBBP5, PDCD2L, HYI, ACTR8, MIR4727, MIR623, NDUFA5, BORCS8-MEF2B, GPR63, PPM1N, MTRNR2L8, KRT17,
EIF1B, BMS1P1, RTL8A, CENPP, GPR85, PVRIG, LEKR1, CDH11, METTL23, NDST1, TRAPPC14, DNAJC27-AS1, KRT18, DPP3, PPP1R9A, PIP4K2C, PPP1R27, FITM2, CCDC166, CLPX, KCNQ5, LHFPL1, NEO1, NCS1, AZU1,
LOC728084, PLCD4, KIAA1958, FARS2, LOC400927, FNIP1, FKBP4, MIR3935, PAXBP1, EIF3M, ADAMTSL2, RBIS, GAP43, RBM18, CEP83, PKP2, DGCR5, MIR3687-1, LRIF1, KCTD9, BUB1, MGAT4C, PMM2, MIR194-2, EEIG1,
LINC03042, CCDC86, MIR139, CRIP1, MRPS15, MATN2, ACP1, PTK2, EPHB1, PLCB1, EVA1A, GAB2, AGPS, CHCHD7, ACOT8, HOXA10-HOXA9, NIT1, PPIL3, LTBP2, LTV1, GFI1, PKN3, NECTIN1, PTDSS2, JADE1,
LINC00309, LRP3, GDPGP1, C2CD2L, C11orf65, LINC00200, LOC100288181, PRR20A, LOC100288748, EME1, LXN, LYN, CSDE1, RFNG, GUCY1A1, MIR1284, GDAP1L1, ACTR2, ORAI2, CHGA, MGME1, NBEAL1, BCL9L, GSTK1, POTEH,
FKRP, CCDC25, MLPH, OLFM3, RAPGEF5, HSPA5, ANP32B, EGF, HDAC6, PTPN13, FLJ42627, DHRS3, MAD1L1, ANKRD62P1-PARP4P3, MSTO2P, NHSL1-AS1, MAP3K3, FEM1B, DCAF13, CDCA7, GALR1, MT1DP, PPM1D, GABARAP, CDK2,
RFLNA, NSG2, H2AC25, GBF1, MIR3189, CSGALNACT1, PIGS, LINC00479, KIRREL3, GATD1, CCDC112, MIR661, PKLR, NLGN1, KIAA1328, MRPS6, HAND2, HIGD2B, NFKBIZ, ADCY7, AKR1E2, AP2S1, APPL2, DOCK8-AS1, MNT,
HAGHL, GBGT1, NMNAT2, MANF, CTNND2, CCR9, PGM2, REXO4, TMEM272, HNRNPK, BORCS8, BRD1, ANO6, CETN2, COL14A1, MYCL, IL4, MIR22HG, MRGPRF, ENPP1, RAB35, GADD45G, FBXL18, CR2, CASKIN1,
PCDHA13, NAB2, FLVCR2, NHS, MRPL30, PIM1, ENPP3, BRINP3, IQCK, BCRP3, DUX4L3, PHLDB1, CTXN1, ADARB1, AUNIP, MIR933, ESYT1, CD81, CCDC9B, OTULINL, NCAPD3, KRT7, MFSD2B, GOSR2, NPAS4,
IRF2BPL, MIR4466, KIDINS220, COX18, C3orf70, ABCA12, HGS, ELP5, NRP2, PHF6, CWF19L1, PNRC2, CASKIN2, EXOSC1, LRRC47, MIR190A, CGB5, DDHD1, CAND1, HTR5A, PFKL, REC8, MTMR6, GHR, IGLL1,
AGTPBP1, PPM1F, HSBP1, INTS2, NKD1, NSMCE3, MCM4, PCCB, CBX8, CKMT1B, LRP11, PPA2, MIR7-3HG, OIP5, CER1, HAUS5, NIPSNAP2, NDUFAF6, OR2Z1, COL8A2, MEX3A, AJUBA, IGFBP1, LCMT2, RAB11FIP5,
C14orf119, N4BP1, DPM2, PITPNC1, PFN1, DGKG, PPFIA3, EFNA2, PCDHGB6, BNIP3, MTERF1, PRKAB2, KATNIP, ASIC4, PISD, PARP14, H3P6, GNAT2, CCAR1, APOC4-APOC2, HERC6, FOXN3, KANK1, FOXJ3, ACER2,
MEN1, POLR1D, CENPH, GPN3, RANBP2, NMB, LOC440173, DCX, MLH1, HYCC2, ADM, MMADHC, NFKBIB, LOC100505478, FDX1, ACTR3B, PPP1R15A, DGKQ, MRPL10, CYB561D1, BCAS2, MIR199A1, OLMALINC, FTSJ3, LSS,
MPV17L2, LYPLA1, CPS1, POC1B-GALNT4, GPR150, LOC100129518, AP1S3, CLIP2, MUCL3, CCDC117, MIR20A, EIF2B2, CCNF, CD1D, KSR2, FZD6, MIR212, MBIP, ATF1, B4GALT3, PGBD1, QSOX2, CXADR, PDE3B, MYBL1,
FILIP1, ME1, CENPQ, GJD3, CYLD, FZD3, MIR7-3, HMSD, NDUFAF2, CYP39A1, MALSU1, LINC00652, KLHL27, NETO1, EXOSC2, DCUN1D4, ADAMTS16, GEMIN4, GP6, EXOC7, ERI1, CASP2, NUDT2, ALKAL1, PANK2,
COL6A1, NINL, SLC61A1, POLG2, FAM50A, AKAP10, GEMIN8P4, NUP205, ABCG8, BCAT2, FGD1, HPS6, MORC2, GRIN3A, AIRE, IL6R, MIR4485, NME6, MORN1, LOC154761, MZT1, PURG, CNTN6, HINFP, KRTAP10-12,
MICAL2, MIR3913-2, MIR153-1, DHRS4L2, BRD3, HOMER3, AHNAK, COL5A2, PTPRK, CLCN4, OCLN, NMT2, PBRM1, KCMF1, GLYR1, NDUFA8, MIR641, C1orf21, MIR4687, NPY1R, H4C2, KIF18A, CDO1, EXO5, NTN4,
PPP6R3, HNRNPA3, ALDH3A1, EXOC6B, C15orf61, LPIN2, ADAMTS10, CNNM2, ITPA, CDC14B, KCNJ16, HNRNPA1P10, LURAP1L, POLR2M, ARHGAP21, KDELR2, DSE, RARG, DESI1, HPS4, ANKS4B, DAZAP1, ERAP1, GADD45A, CLN3,
P2RX6, LIPT1, PKIB, CLNS1A, MRPL14, COL4A5, SHFL, LOC401052, ELF4, EXT1, F10, BLOC1S3, LEAP2, ARL17A, POTEC, FAAP20, PDAP1, ORC4, CD46, ACVR1, CNTN4, CWC25, CDC37L1, ABHD13, ATP6V1E1,
GTF2E1, KIF14, KCTD3, ODR4, F5, APBA2, GNL3, CNR2, OGG1, MMP2, HTR1E, GABRD, MRPL45, MIR1324, DMAC2L, RBM14-RBM4, C1GALT1C1, ARMC5, CYP4V2, ATG5, CYREN, LHFPL4, EPB42, P2RX7, ALG10,
ARPIN-AP3S2, IGBP1, EID2B, CLRN1, LRRTM4, NUMA1, FAM229B, MBTPS1, GDA, LOC389765, RAD9B, PYROXD1, LAMTOR2, BST1, EXOSC6, CHRNB2, KRT8, GAS2L1, CMPK1, APMAP, MFSD11, BEX2, MIR4257, ACADS, MED19,
APOL2, IFNAR1, GALNT7, CNKSR3, NOA1, GGTLC2, IQGAP1, LOC100131347, MFAP4, CKS2, PPP3R1, LDHA, GCFC2, GAGE12B, MAP3K7, GLCE, CNTNAP1, MRPS16, LINC02880, COQ4, PSTPIP1, MAP3K8, FSIP1, PFN3, KIZ,
FANCB, MRTO4, MKNK1, BRAF, BCL6B, MYZAP, DVL1, PON2, INTS1, MIR3936HG, MFAP2, OR2AE1, LINC00240, FGF1, DRC8, BATF3, LRRC17, MRPL39, GPR137C, COQ3, CENPW, PRRC1, RBM4, COCH, NAA25,
NFKBID, H2AC20, ACOX1, IGFBP3, ANKRD9, EMG1, KCNH6, CD37, MIR4741, PIANP, CUL4A, HPSE2, MYBL2, ACVRL1, OBSL1, FAM89A, NME1, KLF9, DNAJB9, EFHC1, LONRF2, MIR4781, AGTRAP, CALCB, ARHGAP24,
CSRP3, DHTKD1, MRPS34, KRT79, NEK9, LIMA1, MIR938, MPV17, TSLIG3A, GGCX, MTDH, FIZ1, PGM1, MIR4795, NEUROD2, HBA2, ERH, SLX9, APIP, ATP6V0E2, PRRC2C, CNTFR, CLK4, MIR3913-1, CCND3,
RAPSN, HNRNPA1, MASTL, ABI3, CARMIL1, MANSC1, PYURF, NIPA1, MBNL2, LOC100507194, SLC33A2, H2BC26, DPYSL2, PFDN1, ATP13A1, ATP7B, ERCC3, OSGEPL1, MPP2, CCDC169, CRYL1, DST, MRTFA, LINC00229, HLCS,
NUDT4, APC, MIR550B2, LOC728392, KRABD3, MIR4303, GNB2, DHX32, INTS15, MARCHF3, LY6E, ARHGEF18, OSBPL10, PTPRVP, GJB4, CAPN10, CACNG1, ALPP, PITX2, PTGR2, MCTS1, DCAF11, EBF3, ADGRL1, OOEP,
PPP1R12C, DNAJC9-AS1, HAUS4, CTCFL, COX19, FOCAD, CXCL5, BOLA3, DELE1, CPA4, DCAF10, DSN1, BCL2A1, LOC729911, ATP5PO, LRRC28, VCF1, DKK3, HNRNPH3, CBL, PALMD, LMTK2, HNRNPDL, CCNE1, PRELID1,
MSI2, QKI, PEAR1, KIF3B, AARS1, PYDC1, CD68, EIF4E, AK5, ADRM1, NCKIPSD, CDK5R1, CFAP298, LINGO3, ALPI, MFSD1, EPHA10, ITGA2, LRP12, RALGAPA2, COXFA4, LMX1A, LYZ, CXCR2, CERS2,
NOC4L, CMIP, PXMP4, CMAHP, MSMO1, ETFB, TAMALIN, MED8, GBA1, PNPLA6, CCDC34, MRPL23-AS1, MKX, ICOS, CHGB, KLF3, IRF3, KIAA1586, CRTAC1, BIN3, PSME3, CFAP91, MARCHF4, IQCH, INO80B-WBP1,
CASC2, NNAT, KLHL14, CADM2, CYFIP1, MFAP1, STEEP1, LOXL2, PBX4, NOXA1, GCSH, CD4, PSMA2, GMEB1, IRAK2, IL15RA, CLCN2, IDE, RAD51L3-RFFL, PDE7B, EID2, RAB41, PDE6D, PTP4A1, DPYSL5,
APOLD1, LEFTY2, BMF, MME, FBXW7, DYDC2, HDGF, PSMA3, HACD2, FAM120A, KLHDC3, MAN2B2, CLTC, LHFPL3, RAB5C, COXFA4L2, LOC100506746, C1QTNF6, CCNC, PRKCI, DRP2, DOCK10, ATOSB, EIF3F, MST1,
CD99P1, GPC5, ATXN2L, AKTIP, PIGT, RASEF, NUP210, CYRIB, CBLL1, DLG1, IGF2BP2, BDKRB1, RABL6, ELL3, KIF24, KRCC1, LINC00324, PCDHAC1, PHPT1, NAV1, CCDC28B, ARHGAP27, IGF2-AS, DDX52, PEAK3,
KIF6, CRTC1, DCBLD2, GZMA, PARD3B, PEX39, C1orf50, MIR711, EPPIN, COG7, KLHDC7A, KCNMB3, NCOR2, NDUFS6, MACROD2, MIR639, MEIS1, PPP3CA-DT, ADH5, PCMTD2, AIF1L, ENHO, ADCY9, NHSL3, AAAS,
XTBD1, GBA2, BIVM, KDM5D, ARSB, RAB3A, MED31, C1orf56, ERN1, ATG10, FUNDC2, BBC3, HYAL2, RDX, GALR3, GOLGA5, COMT, CD33, CRK, CARD16, APPBP2, PRKRIP1, FGF14, LOC93432, LRP6,
RAB21, INHBB, ALG10B, NTMT1, RFFL, PAGE5, MUL1, LRRC37A3, MARS1, PUS10, PUM3, EEF1A1, MIR34B, ISYNA1, LMBRD1, ASB15, HMGXB4, GUK1, MIR4515, PCDHGA5, KATNBL1, FAM184A, BPI, ATL3, ADAMTS20,
PEX11B, PDE4B, ARRB1, NMI, KIFBP, EFNA4, HSPA6, HAAO, LOC283731, RCN2, H3C7, CDK4, KHDRBS3, CLPSL2, DYNLL1, H2AC12, LINC01565, PDLIM2, RANGRF, DCAF7, P2RX5, NCSTN, KRT80, CENPB, LRRC8D,
HNF4A, CHST11, NOL6, HAUS6, MIR3175, PALB2, MGC72080, KTN1-AS1, DUS4L, PIK3C3, FUCA2, DSTN, HSD17B4, MCF2L-AS1, PDIA4, ANKRD55, DDHD2, PAMR1, CAV2, CDKN1C, PRCP, MIR659, DNAJC16, PRIMPOL, GTF2A2,
PHF20L1, GRM4, AKR7A2, AP3S2, CLP1, CSTF1, CD83, NSFL1C, MCM3AP, DGAT1, AFG3L1P, ADRB2, LYPD6, ABI1, GPHN, METRN, RDH13, PPP1R16B, PDZD11, CPNE4, FERMT2, PTBP1, GFRA2, AIDA, DYNLRB2,
IQCF2, L3MBTL2, MGA, APOBEC3C, CAPZA3, HOXB7, CDKN2C, NUAK2, CLK1, APRT, PLS3, EP400, CCDC78, NIPSNAP3A, FANCM, BAG1, CDV3, NOG, VCF2, P2RY8, CASC15, NADK2, PCM1, KLF14, NRXN3,
MIR4634, FOXE1, MZT2B, CDK19, CYB5R3, MAPKAP1, EWSR1, TENT4A, ONECUT3, HTR1D, CLK2, CTNND1, AP3M1, ARL13B, GHRL, HLA-DMA, NT5C, NNT, PHLPP1, GPRC5A, RBM12B, JUP, CCPG1, LRPPRC, DHX37,
MIR124-1, LOC374443, NEGR1, RFX2, RAB12, EEF1B2, FRYL, EIF3G, FMN2, REPS1, MIR92A1, PTX4, NOP14, CAPN1, PSMB5, FAM53B, CLIP3, HSF1, ANXA2R, FGF2, ARL6IP5, MNS1, EPHX1, GABPB1, DCTN1,
MRPS22, BRME1, RASGEF1A, ADGRA3, HNRNPLL, BBS5, LOC257396, PRPF40A, PFN2, FLVCR1, LOC399815, DYRK1A, PCDHA10, KDM1A, NDUFB7, NDUFA9, GGH, CTHRC1, CGB1, BTN2A1, DXO, PLEKHB2, DSCR4, FGD6, GALNT2,
MPC2, BEND4, CPNE2, PDK2, HEYL, CARD6, PCYOX1L, CMAS, NRAD1, ATF7, GAMT, HCN2, PPFIA2, RASA1, SNHG32, OXCT1, LOC100130451, C9orf78, ALKBH2, ATIC, H4C12, PPWD1, ITCH, KLF1, BRWD1,
MIR133B, GLRX2, EML1, PRUNE1, AMMECR1L, RBM26, NPPA-AS1, LNPEP, ADSL, C1orf162, NLGN4X, ICAM5, LOC100505918, PRECSIT, MIR3680-1, LOC100506368, CGRRF1, CCDC51, HABP2, DPY19L3, ANG, LHX1, FOXP4, GATA1, CACNA1G,
CROT, CCDC144NL, LGR5, LOC646938, CA13, PPIL1, PPP1R2, GFER, AKR1B15, DHRS7, GINS1, PLEKHG3, FES, F11, LRRC2, GMIP, BSDC1, GAGE12C, LINC02716, ACSL5, EVPL, NPAS3, CPPED1, DNAJB5, AAMDC,
PRKRA, REV3L, KCTD15, RBM45, ABCD2, AHCYL2, MAST4, KNDC1, POC1B, PDHA1, CEP131, PPP1CB, GTSE1, FAM177A1, COPA, RAB1A, ALDOC, COA5, CD101, CCNL1, MDK, VPS50, FRRS1, PSMD5, MTSS1,
DRC4, MIR4468, EAF1, FNTA, PTGES3, KLHL3, ALOX5, FETUB, SAXO4, MPPE1, MDH1, PSMD2, MAPK3, PIK3AP1, BAMBI, MSMB, PEX13, KIF23, MIR3124, MIR33B, PPP1R3E, INTS10, ITPKA, ABCA3, CHST3,
AFF4, MIR718, FAM86FP, POU2F1, LMLN, BET1, CTDSPL2, CTSS, BCL11A, IDS, ARHGAP20, RAB14, PTCH2, HSPA8, ANKRD11, PLPBP, CYP3A43, CNTROB, ANKLE2, HBQ1, HNRNPU, DUSP22, NUSAP1, ME2, BAGE4,
POLR2J2, DNASE1L1, PDK4, C5orf34, GSTZ1, HNRNPAB, OXTR, KLHL18, C9orf85, LOC100288069, MTHFR, MIR376C, HOXA4, MIR124-3, CATSPERG, LAMA3, MIR3074, C2orf69, HPDL, DLGAP3, ABCB6, MALT1, SLC71A1, LOC100506469, INSR,
RDH16, MIR129-2, CRYGB, KRABD4, NALF1, ITGA3, POLK, MIR4749, PRKAG1, ITGA5, ATP1B2, AMER2, BBS9, NUP98, GPATCH2L, PLAC8, MIR3121, COQ10B, ARF6, ILK, PTPN14, NIF3L1, PLIN3, LLPH, HBE1,
PLEKHM1P1, ALKBH8, CRYBB2P1, PRPF3, PCDHA9, KDM5A, PRPSAP1, ACYP2, ANKRD22, AMDHD2, LRCH3, FBXO30, MAGED2, LOC100131691, OPTN, MIR1260A, MIAT, PTS, ENO4, IFI35, LRRC73, LYPLAL1, MIR4453HG, CFAP100, KCNA6,
CACTIN, PACS2, CARMN, MIR942, GPR3, OSBPL1A, ADK, KNCN, YJU2B, CERS3, OSBPL11, MIR4757, PLTP, HECTD4, CASS4, PICALM, FBH1, CLIC3, ATL2, DGAT2L6, CENPF, NIP7, PIK3R4, MIR589, ITFG2,
GABRG2, GDPD1, CRABP2, B4GALT4, KIF20A, HSD17B12, DDX60L, INTS11, DMKN, TEKTIP1, ABCC1, GRK5, ENOX2, METTL9, MIR1915HG, ARR3, LOC100129917, ANAPC15, METTL21A, FLT3, C9orf43, BTBD9, CNIH1, DPYSL3, LIN9,
DLX4, MIR22, LRRC24, FIGN, MIR376A1, KCND2, CUL9, FAM74A4, PCDH1, GDI1, PLAUR, MSRB3, HSPB1, NRM, GCH1, LOC100505549, EPDR1, PJA2, HES6, NEUROD1, MAB21L4, LOC728613, EOGT, IPO9, KCNC4,
CCSAP, COL13A1, MIR100, FAM241A, PTTG1IP, LRRC8B, MS4A1, CHCHD4, CACNA1B, P3H1, CLCN5, ATAD3A, MAPKAPK5, CHST10, NEK7, NID2, CERS6, RMC1, DDB2, GPN1, CEP120, MIR4647, ETV4, GPR158, ANKLE1,
MIMS2, DERA, KDF1, NHEJ1, RMP64, MCTP1, FSTL1, PRDX1, NSD1, LEO1, HERC5, LOC100507557, EGLN2, MTHFS, ACAP3, PLEKHA7, CIAO3, MOSPD3, FMO9P, CD8A, OXSR1, FBXL19, COPE, PARP8, PGF,
PDP2, ADCY2, MIR3199-2, CLN8, CTSG, APOA1, GUSB, FAM222B, LRRC56, HID1, EEF2, KLHL28, BRD9, MKRN3, CYB5B, ELMO2, CIB1, CRACR2B, CKLF-CMTM1, OVOL2, CCT2, GOLGA2, C22orf39, DNM1P41, CASP8,
PCK1, DNAH6, CAMK2B, DCLK1, IGFBP7, GRK2, FTX, CDC73, CLEC4D, GLIS1, ABCA17P, EML2, ALG5, KIAA0513, LOC100507443, DALRD3, MMP17, NCOA3, NTMT2, EIF3L, MGST2, CCDC186, CETN4P, ATP11A, FURIN,
DDX49, ATR, CECR2, MIR218-2, DCST1, MIR3199-1, HAR1B, EDN1, PRMT7, MRPL18, DCBLD1, OLFML3, PRKACB, CARD10, ENGASE, GALNS, FTO, MGC12916, GRIN1, NACAD, CALU, IFITM3, MIR4736, PNPLA4, MIR4449,
HDIP1, LSM4, KCNJ3, MRPL55, RFC4, CHD6, GON7, C2CD2, NUBPL, BSN-DT, BBS10, ABCC3, ACTL10, QPRT, LINC00319, ARID3B, ADRB1, CILK1, PMPCB, MIR4633, HMGCR, DET1, TESMIN, EDEM2, LEPR,
DNAJC19, BCS1L, CACUL1, DOC2GP, GSX1, ECI2, MITD1, B9D2, CENPT, DPM3, AHR, LINC02817, PTPRD, DACT3, NAPSA, FAM110B, AREL1, CSNK1G1, NINJ2, ITIH5, PCDHGA3, ENTPD2, CENPBD1P, CCDC142, HMGB1,
HADHA, YJU2, JAGN1, MAP3K11, ANKRD42, LOC100505795, DUSP10, CD55, EFEMP2, MPO, MARVELD2, NUDT6, PLK1, HEATR6, FBXO8, EMSY, DNMBP, HAPSTR1, CYP8B1, NGF, MYORG, ACVR2B, CLIP4, KCNC3, MPC1,
CSMD3, CMKLR2, ORC2, PARD6B, IMPA2, DNM1, AP1S1, CA11, BRWD1-AS1, KCNA3, ITGAV, COMMD4, ORAI1, MRPL16, FOXC2, FBXO21, AVEN, CABP7, LINC00052, C19orf48P, PPP1R15B, OR2T1, PRSS12, C14orf93, ANP32E,
LYPD1, COL4A1, MAST2, FNBP1, EFCAB11, MMGT1, SELENOI, CSGALNACT2, FUBP3, MIR4761, FAM135B, FUCA1, MTMR12, LOC100507053, CNOT8, EXOC3L1, HOXD1, CHAMP1, RFC3, EN1, HCFC1, NCALD, IFIH1, COPG1, PODNL1,
EIF3K, BCLAF1, DERL1, CD2AP, PHF20, HIRIP3, LRRC8A, PMEPA1, CBFA2T3, PELO, ARHGEF15, GPATCH3, MCAM, ANKS6, DOLK, EIF1, HP, PARP6, BNIP3L, MKRN2, LOXL1, NISCH, NFIL3, EOLA2, INTS4P1,
LAMP2, GTSF1, LRP5, LAMP5, LY86, MTMR4, ITGB1, HRH3, CIMIP6, MIR4767, PRDM15, GFAP, KPNA5, IGSF6, BMI1, GAR1, EP300, CNOT1, MLKL, DGKD, LNPK, MIR3131, MIR4737, CFAP20, MMS22L,
LYRM1, IL4R, GATA2, ARFRP1, AIG1, GINS2, MYO15B, HNRNPUL2, ATN1, CCDC89, NDST4, PRDX4, NUS1, PDE1B, HAUS1, CDK20, PRR12, USF3, GTF2H2C, ATXN1L, GAB1, FBXL6, KIF5A, NAALAD2, LOC644554,
PIWIL4, MANBAL, POP1, GMDS, RAB24, MIR199B, FOXD1, LOC100134368, MIR141, PGR, FGD3, ASB7, EIF3CL, CCT3, COG2, NCOA6, LOC286059, NDUFA6, DIS3L, DUS3L, AS3MT, MIA3, PTX3, MAZ, KCNMB4,
GDPD5, PLD5, KLHL25, ADCY8, MICOS13, IQCC, NR1D1, ADSS1, CHD1L, PHKB, EEF2KMT, CCDC63, MED20, LENEP, CYP2W1, MIR3178, ATP8B3, MIR675, AFDN, H2AX, IZUMO1, MPP3, PUS3, MIR1253, PTPN7,
CCNG1, MIR130A, MFAP3L, NICN1, PLD2, RTRAF, NOL11, ANKRD20A4P, NUDT11, CXXC1P1, ENO1-AS1, DHX8, METTL25, LAMB1, LOC100128288, CIDECP1, AKR1C2, DAPK2, CHAF1A, ARL5A, LOC100507501, LHX2, ANKRD20A2P, BLZF1, ACCS

Link: http://www.ncbi.nlm.nih.gov/gene/5978
